# PMC4391502-elife04525s003.xlsx-Tenofovir UP-regulated genes-GENE SYMBOL

Organism: Homo sapiens
Source: Enrichr library Rummagene signatures
Set type: gene sets mined from supplementary tables of open-access papers
Resource: https://rummagene.com/

Labelled up (140):
ABHD3 ABI3BP ADGRG7 AGR3 ALOX5AP ANKRD37 ANXA2 ANXA2P2 APOBEC3B APOBEC3D APOBEC3F APOBEC3G APOBEC3H ARHGAP9 C1S C3 CCL15 CCL19 CCL2 CCL21 CCL23 CCR6 CCR7 CD19 CD2
CD247 CD3D CD52 CD53 CD6 CD7 CD79B CD83 CD8A CDC45 CDKN3 CEP55 CHMP5 CNIH1 CORO1A CPA3 CR2 CTLA4 CTSH CTSK CTSL CTSV CXCL13 CXCL9 CXCR5
CYBRD1 DCK DDX60 DNAJC12 ENPP2 EPSTI1 F13A1 FCMR FCRL3 FCRL5 FCRLA FMO5 FSCN1 FYB1 GBP1 GBP2 GBP3 GEM GPR183 GRAP GRAPL GREM1 GZMA GZMB GZMH
GZMK HCLS1 HLA-DOB HOPX HPGD IDO1 IFI27 IFI27L1 IFI27L2 IFIT1 IFIT1B IL2RB IRAG2 ISG15 ITM2A KDELR3 KLRB1 KYNU LAMP3 LCP1 LEF1 LTB LUM LY96 LYL1
MGP MMP12 MMP7 MMP9 MX1 MX2 NUSAP1 OAS2 PAFAH1B3 PCLAF PLEK PLEKHS1 PPP1R16B PPP1R18 PRDX3 PRRX1 PSMB9 PTGDS PVRIG RASSF2 RFTN1 RGCC RPL10A SASH3 SELL
SERPINA3 SIGLEC10 SIGLEC11 SIGLEC16 SLAMF6 SLC3A1 SPINK4 TOP2A TUBA1A UBD UGT2A3 VCAM1 VPREB3 WIPF1 XAF1

Study: PMC4391502
